GO term: type II transforming growth factor beta receptor binding
Species: Canis lupus familiaris
Database: Gene Ontology annotations
Description: Binding to a type II transforming growth factor beta receptor.
Identifier: GO:0005114
Synonyms: TGF-beta type II binding; transforming growth factor beta receptor type II binding; type II TGF-beta binding
Parent terms: is a transforming growth factor beta receptor binding
Aspect: molecular function
Evidence codes: IBA biological aspect of ancestor; IEA electronic annotation; ISS sequence or structural similarity

Genes annotated directly (3):
- LRG1 (leucine rich alpha-2-glycoprotein 1): enables, IBA; IEA
- TGFB1 (transforming growth factor beta 1): enables, IEA; ISS
- TGFBR3 (transforming growth factor beta receptor 3): enables, IBA; IEA

Genes annotated directly: enables, IEA (4):
AMH, ENG, TGFB2, TGFB3
